# WWTR1-AS1 (WWTR1 antisense RNA 1)

Organism: Homo sapiens
Source: LncTarD

Positively regulated targets (1):
- WWTR1 (WW domain containing transcription regulator 1): Head and neck squamous cell carcinoma, cell viability(+);cell proliferation(+);apoptosis process(-);cell migration(+);cell invasion(+); PMID 31172583
